# sinus venosus morphogenesis

Organism: Macaca mulatta
Source: Gene Ontology annotations
Aspect: biological process
Evidence codes: IEA electronic annotation

The process in which the sinus venosus is generated and organized. The sinus venosus is a heart chamber attached to the atrium on the venous side of the embryonic heart.

Genes annotated directly (1):
- MESP1 (mesoderm posterior bHLH transcription factor 1): involved in, IEA

Identifier: GO:0003236
Parent terms: is a cardiac chamber morphogenesis; part of sinus venosus development
